# ventricular cardiac muscle tissue development

Organism: Homo sapiens
Source: Harmonizome dataset GO Biological Process Annotations 2025
Set type: biological process
Association: gene-biological process associations from curated gene annotations
Measurement: association by literature curation

The process whose specific outcome is the progression of ventricular cardiac muscle over time, from its formation to the mature structure. (Gene Ontology, GO_0003229)

Genes (25):
ISL1 PROX1 IRX3 TBX5 HOPX MYL3 TNNI3 SMAD7 TPM1 DSG2 MYH7 TNNT2 FKBP1A FGFR2 NKX2-5 MYL2 PKP2 TGFBR3 TGFB1 ADAMTS9 MYH6 BMP10 ID2 MYBPC3 HAND1

Link: http://amigo.geneontology.org/amigo/term/GO:0003229
